# PD242753

Organism: Homo sapiens
Source: Probes & Drugs

Targets (6):
- BTK (Bruton tyrosine kinase): biochemical pActivity 5.5; cellular pActivity 5.46
- LCK (LCK proto-oncogene, Src family tyrosine kinase): biochemical pActivity 4.42
- MAP2K3 (mitogen-activated protein kinase kinase 3): biochemical pActivity 5.06
- MAP2K6 (mitogen-activated protein kinase kinase 6): biochemical pActivity 4.8
- MAP3K19 (mitogen-activated protein kinase kinase kinase 19): biochemical pActivity 6.52
- NEK10 (NIMA related kinase 10): biochemical pActivity 6.37
